Gene set: Epilepsy female restricted with mental retardation
Species: Homo sapiens
Database: Enrichr library Rare Diseases AutoRIF ARCHS4 Predictions
Set type: genes associated with a disease
Resource: https://amp.pharm.mssm.edu/geneshot/

Genes (200):
ABCA2 ACAP3 ADAM11 ADCY1 ADGRB2 ADGRL1 ADORA1 AGAP2 AK5 APBB1 APLP1 ARHGEF25 ARNT2 ASPNAT ATP1A2 ATP1A3 ATP1B2 ATP2B2 ATP2B3 ATP6V0A1 B3GAT1 BRSK1 BSN CA11 CABP1
CADM3 CALM1 CALM3 CAMK2A CAMK2B CAMK2N1 CAMKK2 CAMTA2 CASKIN1 CCK CDK5R2 CEND1 CHD5 CHN1 CHRM1 CLIP3 CLSTN3 CNTNAP1 CORO2B CPLX1 CPLX2 CPNE6 CRTC1 CTIF DIRAS1
DIRAS2 DLG4 DLGAP1 DNAJB2 DNAJC6 DNM1 DOCK3 EPB41L1 FAIM2 FAM131B FAM163B FAM168A FBXL16 GABBR1 GABRA1 GABRD GALNT17 GAS7 GDI1 GNAO1 GPRASP1 GPRC5B GRIN1 GRIN2A HCN2
HPCA HPCAL4 IDS IQSEC3 JPH3 KCNA2 KCNC1 KCNH3 KCNJ4 KCNJ9 KCNQ2 KCNS1 KCNT1 KIAA0513 KIF1A KIF3C KIF5A KNDC1 LGI3 LMTK3 LONRF2 LYNX1 MAP1A MAP3K10 MAPK8IP1
MAPK8IP2 MAPK8IP3 MAPRE3 MAPT MBP MCF2L MTSS2 MTURN NAPB NCDN NCS1 NDRG2 NDRG4 NFASC NGEF NPTX1 NPTXR NRGN NRXN2 NYAP1 OLFM1 PACSIN1 PAQR6 PCDHGC5 PDZD4
PEX5L PHF24 PHYHIP PIANP PIP5K1C PKD1 PLEKHB1 PNMA8B PPFIA4 PPP2R2C PPP3R1 PREPL PRKAR1B PRRT2 PSD PTGDS RAB3A RAB6B RAP1GAP RAPGEF4 RASGRF1 RBFOX1 RIMS3 RP5-1187M17.10 RPH3A
RUNDC3A SCAMP5 SCD5 SCN2B SCN4B SEPTIN4 SEPTIN5 SLC12A5 SLC17A7 SLC1A2 SLC22A17 SLC25A23 SLC6A1 SLC6A17 SLC6A7 SLC8A2 SNAP25 SNAP91 SNCB SNPH SPTAN1 SPTBN4 SRCIN1 STMN3 STX1A
STX1B STXBP1 SULT4A1 SV2B SYN1 SYN2 SYNGR1 SYP SYT1 SYT11 TEF THRA TMEM151B TMEM59L TMOD2 TOM1L2 TPPP TUBB4A UNC13A UNC5A VAMP2 VSNL1 YWHAG YWHAH ZNF365
